complete lethality during fetal growth through weaning
Mus musculus (genes given as human orthologs), Harmonizome dataset MPO Gene-Phenotype Associations

death of all organisms of a given genotype in a population between the completion of organogenesis and weaning age (Mus: E14 to approximately 3 weeks of age) (Mammalian Phenotype Ontology, MP_0011111)

Link: http://www.informatics.jax.org/searches/Phat.cgi?id=MP:0011111
Set type: phenotype
Association: gene-phenotype associations from phenotyping studies of knockout mice
Measurement: association by various assays depending on phenotype

Genes (9):
- DNASE2 (deoxyribonuclease 2, lysosomal)
- EGLN1 (egl-9 family hypoxia inducible factor 1)
- GNAI2 (G protein subunit alpha i2)
- GRHL3 (grainyhead like transcription factor 3)
- IL6ST (interleukin 6 cytokine family signal transducer)
- KDM1A (lysine demethylase 1A)
- PRKCI (protein kinase C iota)
- RDH10 (retinol dehydrogenase 10)
- YBX1 (Y-box binding protein 1)
